Disease: anterior uveitis
Species: Homo sapiens
Database: Rat Genome Database disease ontology annotations
Description: Inflammation of the anterior uvea comprising the iris, angle structures, and the ciliary body. Manifestations of this disorder include ciliary injection, exudation into the anterior chamber, iris changes, and adhesions between the iris and lens (posterior synechiae). Intraocular pressure may be increased or reduced.
Identifier: DOID:1407
Parent terms: is a panuveitis
Child terms with annotated genes: Behcet's disease (77); iritis (1); Acute Anterior Uveitis (6); Chronic Anterior Uveitis (1); iridocyclitis (4)
Evidence codes: IAGP association of genotype and phenotype; IDA direct assay; IEP expression pattern; IMP mutant phenotype; ISO sequence orthology

Genes annotated directly (15):
- C3 (complement C3): IEP PMID:6610667; ISO PMID:16751365
- CCL2 (C-C motif chemokine ligand 2): IAGP PMID:16950632; ISO PMID:9404715 | susceptibility, IAGP PMID:16280979
- CCL3 (C-C motif chemokine ligand 3): ISO PMID:12144807
- CCR1 (C-C motif chemokine receptor 1): ISO PMID:11687534
- CCR5 (C-C motif chemokine receptor 5): ISO PMID:15790900
- CD59 (CD59 molecule (CD59 blood group)): ISO PMID:16751365
- CFB (complement factor B): IAGP PMID:22714898; IEP PMID:6610667
- CFH (complement factor H): IAGP PMID:22714898
- HLA-B (major histocompatibility complex, class I, B): IAGP PMID:16899524
- IFNG (interferon gamma): ISO PMID:10227812
- IL1RN (interleukin 1 receptor antagonist): IMP PMID:19693263
- NOS2 (nitric oxide synthase 2): ISO PMID:21976127
- TLR2 (toll like receptor 2): IDA PMID:17389503
- TLR4 (toll like receptor 4): IDA PMID:17389503; ISO PMID:21264236
- TNF (tumor necrosis factor): IAGP PMID:15851552

Shown not to apply (2):
- C2 (complement C2): no association, IAGP PMID:22714898
- CFB : no association, IAGP PMID:22714898

Further genes annotated to more specific terms (72):
- THBD (thrombomodulin)
- HLA-DQB1 (major histocompatibility complex, class II, DQ beta 1)
- CXCL8 (C-X-C motif chemokine ligand 8)
- IL4 (interleukin 4)
- DHCR7 (7-dehydrocholesterol reductase)
- IKBKG (inhibitor of nuclear factor kappa B kinase regulatory subunit gamma)
- MBL2 (mannose binding lectin 2)
- TNFRSF1A (TNF receptor superfamily member 1A)
- NOS3 (nitric oxide synthase 3)
- NLRP3 (NLR family pyrin domain containing 3)
- CYP1A1 (cytochrome P450 family 1 subfamily A member 1)
- IL10 (interleukin 10)
- IL2 (interleukin 2)
- IL18R1 (interleukin 18 receptor 1)
- MMP9 (matrix metallopeptidase 9)
- IL17A (interleukin 17A)
- CTLA4 (cytotoxic T-lymphocyte associated protein 4)
- ICAM1 (intercellular adhesion molecule 1)
- ITGAM (integrin subunit alpha M)
- APOA1 (apolipoprotein A1)
- AKR1B1 (aldo-keto reductase family 1 member B)
- VWF (von Willebrand factor)
- IL1A (interleukin 1 alpha)
- STAT3 (signal transducer and activator of transcription 3)
- FUT2 (fucosyltransferase 2 (H blood group))
- KLRC4 (killer cell lectin like receptor C4)
- PROZ (protein Z, vitamin K dependent plasma glycoprotein)
- SOD1 (superoxide dismutase 1)
- HLA-DRB1 (major histocompatibility complex, class II, DR beta 1)
- EDN1 (endothelin 1)
- ITGAL (integrin subunit alpha L)
- IL1B (interleukin 1 beta)
- VIM (vimentin)
- SERPINF1 (serpin family F member 1)
- ERAP1 (endoplasmic reticulum aminopeptidase 1)
- PTPN22 (protein tyrosine phosphatase non-receptor type 22)
- AHR (aryl hydrocarbon receptor)
- ITGA2 (integrin subunit alpha 2)
- CRP (C-reactive protein)
- IL21R (interleukin 21 receptor)
- VDR (vitamin D receptor)
- FAS (Fas cell surface death receptor)
- NOD2 (nucleotide binding oligomerization domain containing 2)
- PSORS1C1 (psoriasis susceptibility 1 candidate 1)
- CDK6 (cyclin dependent kinase 6)
- ABCB1 (ATP binding cassette subfamily B member 1)
- TLR3 (toll like receptor 3)
- VEGFA (vascular endothelial growth factor A)
- ADA2 (adenosine deaminase 2)
- MMP2 (matrix metallopeptidase 2)
- APOB (apolipoprotein B)
- IL18 (interleukin 18)
- SLC11A1 (solute carrier family 11 member 1)
- TGFB1 (transforming growth factor beta 1)
- STAT4 (signal transducer and activator of transcription 4)
- HMOX1 (heme oxygenase 1)
- MIR155 (microRNA 155)
- IL23R (interleukin 23 receptor)
- ITGB2 (integrin subunit beta 2)
- ADIPOQ (adiponectin, C1Q and collagen domain containing)
- CPB2 (carboxypeptidase B2)
- CD40LG (CD40 ligand)
- SERPINE1 (serpin family E member 1)
- CAT (catalase)
- NAT2 (N-acetyltransferase 2)
- FCGR3A (Fc gamma receptor IIIa)
- ACE (angiotensin I converting enzyme)
- PON1 (paraoxonase 1)
- IL6 (interleukin 6)
- IRF8 (interferon regulatory factor 8)
- PSTPIP1 (proline-serine-threonine phosphatase interacting protein 1)
- MEFV (MEFV innate immunity regulator, pyrin)
